Organism: Homo sapiens
Source: Gene Ontology annotations
Aspect: cellular component
Evidence codes: IDA direct assay

Genes annotated directly (1):
- SERPINA5 (serpin family A member 5): part of, IDA PMID:15853774

GO term: protein C inhibitor-TMPRSS7 complex
A heterodimeric protein complex that contains protein C inhibitor (SERPINA5) and transmembrane protease serine 7 (TMPRSS7); formation of the complex inhibits the serine protease activity of transmembrane protease serine 7.
Identifier: GO:0036024
Synonyms: PCI-TMPRSS7 complex; plasma serine protease inhibitor-TMPRSS7 complex; protein C inhibitor-matriptase-3 complex; protein C inhibitor-transmembrane protease serine 7 complex; serpin A5-TMPRSS7 complex; SERPINA5-TMPRSS7 complex
Parent terms: is a serine protease inhibitor complex
